GABRR1
Homo sapiens, Harmonizome dataset Pathway Commons Protein-Protein Interactions

gamma-aminobutyric acid (GABA) A receptor, rho 1. GABA is the major inhibitory neurotransmitter in the mammalian brain where it acts at GABA receptors, which are ligand-gated chloride channels. GABRR1 is a member of the rho subunit family. Several transcript variants encoding different isoforms have been found for this gene. [provided by RefSeq, Feb 2012] (NCBI Entrez Gene Database, 2569)

Link: http://www.ncbi.nlm.nih.gov/gene/2569
Set type: interacting protein
Association: protein-protein associations from low-throughput or high-throughput protein-protein interaction data
Measurement: association by data aggregation

Genes (326):
ABCA1, ABCA9, ABCB1, ABRA, ACACA, ACACB, ACTC1, ADAMTS20, ADNP, AGK, AGPAT1, AHNAK, AHNAK2, AIFM2, AJAP1, ALPK3, ANLN, AP4B1, ARFGAP1, ARG1, ARID4B, ARID5B, ATM, ATP5F1C, ATP5PO,
ATP6V1D, BAHCC1, BCR, BICRA, BPTF, BRD10, BRWD1, BUB1, C4A, CACNA1G, CALCOCO2, CALD1, CAVIN3, CBFB, CCM2L, CDC26, CDC42EP1, CDK5RAP2, CDV3, CENPV, CEP170, CEP55, CFAP91, CFL1, CHAF1B,
CKAP4, CLEC11A, CLSTN1, CNOT11, CNOT4, CNTN5, CPSF2, CROCC, CSF1, CSMD2, CSNK2A1, CTBP1, CTR9, CYBA, CYP2U1, DACT1, DDX24, DDX47, DDX51, DENND3, DENND6B, DHX58, DIP2B, DIRAS2, DNAH8,
DNAJB12, DNM1L, DPM1, DUSP15, DYNC1LI1, DYNLRB1, EHHADH, ELFN1, EP400, EPC1, ERBIN, ERP44, ETV3, ETV6, EXOSC1, FAF2, FAM117B, FANCM, FASTKD1, FERMT3, FEZF1, FLNA, FN1, FOSL2, FOXC2,
FRMD6, FRMPD4, FZD10, FZR1, GABRR2, GEMIN5, GFPT1, GPR158, GSK3B, GTF3C4, H1-1, H2AC4, H2AZ1, H2BC14, H3-3A, HADHB, HCFC2, HIRA, HK1, HNRNPC, HOXA10, HOXB5, HSD17B4, HSPB1, IGF2BP2,
IL16, IL1B, IMMT, INSM1, IP6K2, ITGAL, JUN, KALRN, KANK2, KARS1, KCNG3, KIAA0319, KIF12, KIF20B, KLF10, KMT2A, LBX2, LCN12, LGALS1, LGALS7B, LIMS1, LOX, LRP1B, LUZP1, MAGEB10,
MAGI1, MAP1A, MAP1B, MAP3K1, MAP3K5, MAP3K7, MAP7D1, MAPK1, MAST4, MATN4, MAX, MCF2L2, MCM4, MCTP2, MED12L, MFHAS1, MIB1, MIDEAS, MRGBP, MRPL14, MRTFA, MTRF1, MUC3A, MUC5AC, MYC,
MYO18A, MYO1D, NAIP, NAV3, NCOR1, NCOR2, NFIL3, NOMO2, NPC1L1, NPR1, NPTX2, NRDC, NUP98, OBSCN, OPHN1, OTUD4, P2RX2, PADI2, PALD1, PCBP2, PDHA2, PDLIM4, PDS5B, PFDN2, PGD,
PHF20, PHF6, PITX2, PKM, PLA2G4A, PLEKHH1, PLOD2, PML, POLG, POLR3A, POP4, PPA2, PPIP5K2, PPP2R3B, PREX2, PRG4, PRKACA, PRKAR1B, PRKCA, PRKG1, PRR11, PRRC2A, PSMA3, PSMC1, PSMD2,
PTBP1, QPCTL, RAB11FIP5, RAD50, RAG1, RALGAPA1, RBFA, RBFOX2, RBM10, RBM39, RFX7, RIMS2, RPL26L1, RPP30, RPRD2, RPS16, RPS2, RPS21, RPS27L, RRM1, RRP1B, RUNX1, RUNX2, SACS, SAMD9L,
SBNO2, SDF4, SDHA, SEC11C, SERPINH1, SETX, SGO2, SH3RF1, SHANK2, SHE, SIPA1L3, SLC25A10, SLC6A9, SMARCA5, SMC6, SMTN, SMYD4, SNRPD2, SNRPF, SNX19, SPATA31H1, SQOR, SQSTM1, ST6GALNAC6, SUCLG1,
SUCLG2, SYNE1, TAF2, TAX1BP1, TBL2, TDG, TENM2, TEX2, TMEM131L, TMPRSS11A, TNFRSF18, TNPO1, TNR, TNS2, TPH1, TPP1, TRABD2A, TRAK1, TRAP1, TRPM1, TRRAP, TUBA4A, TUBB3, TUBB6, TUFM,
TXN, UBA1, UBA52, UBC, UBTF, UQCRFS1, USP10, USP36, USP48, WDFY3, WIPF1, XKRX, XYLT1, YAF2, ZBTB18, ZBTB40, ZC3H18, ZC3H7B, ZFHX3, ZNF106, ZNF354B, ZNF541, ZNF586, ZNF703, ZNF740,
ZZEF1
